Organism: Homo sapiens
Source: KEA3, GTEx.coexp library
Content: genes co-expressed with the kinase across GTEx samples

Co-expressed genes (300):
CCDC127 ZNF106 FSD2 ADPRHL1 BTBD1 PRKN PFKM CISD1 PDHB KBTBD12 DUSP3 C3orf18 SLC25A12 CCDC141 LMOD3 ATP5PD UBE2QL1 SMYD1 ACTC1 UBR3 MPP3 LARGE1 NDUFA1 MRPS9 COX7A1
LMOD2 NDUFS2 FAM110B AFG3L2 HRC NDUFS4 COXFA4 MTERF3 RILPL1 MRPL15 SYNPO NNT MRS2 UQCRH MRPL35 UQCRC2 PLN NDUFB4 FXR2 CDC37L1 CACNA2D1 FBXO40 SUCLA2 AKAP6 TMEM143
POPDC2 MYO18B VDAC3 DLD MYOM2 NDUFAF4 MYPN NDUFB6 TNNT2 UQCRHL NDUFA10 MLYCD RD3L DDX1 GFM1 LINC01128 ACO2 MYL3 LRRC2 DLAT SMIM30 NDUFA8 USP13 NDUFS1 NHLRC2
RHOQ RBM18 ZNF41 FITM2 VN1R1 BIVM VWC2 SDHA NDUFC1 TMEM182 LINC01505 UBXN2A MGST3 MYBPC3 HHATL OBSCN HCCS MRPS30 FUNDC2 NTAQ1 CS FH MFN2 STAU2 NEBL
NEXN AK1 SPTB TIMM21 PDHX NDUFB5 COPS5 UQCC1 DTWD2 MYLK3 HSPB2 YAF2 MYOM3 PRKAA2 TIMMDC1 PLPP7 ATP5PF NOAZFP PRKACA DMAC1 RYR2 RDH14 NDUFA9 NDUFB1 TNNI3K
PDHA1 ATP5MC1 ASB10 PPP1R3A EEF1A2 COX17 SGCD VPS37A ANO5 ACADM COQ10A KLHL7 ASB11 VDAC2 MYOM1 MLIP ANK1 HSPB3 KRABD2 NDUFAF5 ZYG11B PACSIN3 CCDC43 TXLNB MDH2
TMEM242 NDUFV3 UQCRB PDE4DIP PRKAR1A KLHL31 LDB3 C19orf47 RAB9B MAPDA BZW2 TRIM54 LIN9 NTMT2 LRRC39 ALPK3 UQCRFS1 IDH3A PLCXD3 CASQ2 LRRC14B IMMT SPHKAP ATE1 SPAG7
ACTN2 FNDC5 RAB12 ATP5F1B ALPK2 S100A1 NDUFB3 SCN5A ANKRD1 FILIP1 SLC25A4 CSRP3 RPP14 MIMS1 CLIC5 GPD1L LSMEM2 ATP5PO SRL FABP3 STYXL2 NDUFA6 SLC25A46 MYH7 ATP5PB
GOT1 CAVIN4 CYC1 CHCHD3 KPNA4 USP28 NUBPL NDUFAB1 COQ3 CMYA5 PTGES3L ZFPM2 COX5A TMEM126A SMPX OXCT1 PDLIM5 UQCRC1 ETFDH NIPSNAP3B LINC02517 NDUFB10 PDK2 GOT2 HADHB
MRPS7 MYOZ2 POPDC3 STAM VDAC1 SDHB RRAGD PKP2 COX6A2 ITGB1BP2 ATP2A2 COX10 MDH1 ASB15 ATP5F1C TRIM32 FHOD3 SRPK3 DOK7 EIF1B KCNJ12 UNC45B BRMS1L ATP5MC3 IDI2-AS1
SCHIP1 EIF2B3 MRPL46 OPA1 TRMT61B RTN4IP1 TUBA8 HSPB7 SGCG TMOD1 NRAP CFL2 TMEM65 COX7B ATP5F1A NDUFV2 MRPL1 TECRL MB HACD1 NFU1 POPDC1 SLC41A1 DCUN1D2 MYL2
TNNC1 GYS1 NPY6RP SMYD2 PROB1 DPF3 CKMT2 GIN1 MYL12A VWA8 NDUFA12 FITM1 LAPTM4B CYCS OGDH SLC25A30 NIPSNAP2 EXOG RBM24 SYNPO2L LINC02502 GPR22 MICU2 KGD4 TCAP

Kinase: CAMK2D (calcium/calmodulin dependent protein kinase II delta)
